# establishment of planar polarity

Organism: Homo sapiens
Source: Harmonizome dataset GO Biological Process Annotations
Set type: biological process
Association: gene-biological process associations from curated gene annotations
Measurement: association by literature curation

Coordinated organization of groups of cells in the plane of an epithelium, such that they all orient to similar coordinates. (Gene Ontology, GO_0001736)

Genes (14):
- CELSR1 (cadherin EGF LAG seven-pass G-type receptor 1)
- CTHRC1 (collagen triple helix repeat containing 1)
- DLG3 (discs large MAGUK scaffold protein 3)
- FOXF2 (forkhead box F2)
- FUZ (fuzzy planar cell polarity protein)
- FZD3 (frizzled class receptor 3)
- FZD6 (frizzled class receptor 6)
- GRHL3 (grainyhead like transcription factor 3)
- PTK7 (protein tyrosine kinase 7 (inactive))
- RPGRIP1L (RPGRIP1 like)
- TP63 (tumor protein p63)
- VANGL2 (VANGL planar cell polarity protein 2)
- WNT5A (Wnt family member 5A)
- WNT9B (Wnt family member 9B)

Link: http://amigo.geneontology.org/amigo/term/GO:0001736
